Organism: Caenorhabditis elegans
Source: WormEnrichr library GO Biological Process 2018
Set type: genes annotated to a Gene Ontology biological process

Genes (11):
- mvk-1 (GHMP kinase C-terminal domain-containing protein)
- let-767 (Very-long-chain 3-oxooacyl-coA reductase let-767)
- tat-4 (Phospholipid-transporting ATPase)
- srdf-2.2 (3-oxo-5alpha-steroid 4-dehydrogenase (NADP(+)))
- Y7A5A.1 (Delta(24)-sterol reductase)
- ZK1251.3 (3-oxo-5alpha-steroid 4-dehydrogenase (NADP(+)))
- dhcr-24 (Delta(24)-sterol reductase;Delta(24)-sterol reductase homolog dhcr-24)
- tat-3 (Phospholipid-transporting ATPase)
- arv-1 (Protein ARV)
- tat-2 (Phospholipid-transporting ATPase)
- srdf-2.1 (3-oxo-5alpha-steroid 4-dehydrogenase (NADP(+)))

Gene set: steroid metabolic process (GO:0008202)
